# mitochondrial tRNA pseudouridine synthesis

Organism: Sus scrofa
Source: Gene Ontology annotations
Aspect: biological process
Evidence codes: IEA electronic annotation

The intramolecular conversion of uridine to pseudouridine in a mitochondrial tRNA molecule.

Genes annotated directly (2):
- RPUSD4 (RNA pseudouridine synthase D4): involved in, IEA
- TRUB2 (TruB pseudouridine synthase family member 2): involved in, IEA

Identifier: GO:0070902
Parent terms: is a tRNA pseudouridine synthesis; is a mitochondrial tRNA modification
